Organism: Homo sapiens
Source: Human Phenotype Ontology gene annotations

Genes with this phenotype in their diseases (12):
- COX10 (cytochrome c oxidase assembly factor heme A:farnesyltransferase COX10): mitochondrial complex IV deficiency, nuclear type 1 (OMIM:220110)
- COX15 (cytochrome c oxidase assembly factor COX15): mitochondrial complex IV deficiency, nuclear type 1 (OMIM:220110)
- COX6B1 (cytochrome c oxidase subunit 6B1): mitochondrial complex IV deficiency, nuclear type 1 (OMIM:220110)
- FASTKD2 (FASTK mitochondrial RNA regulator 2): mitochondrial complex IV deficiency, nuclear type 1 (OMIM:220110)
- LRPPRC (leucine rich pentatricopeptide repeat containing): congenital lactic acidosis, Saguenay-Lac-Saint-Jean type (OMIM:220111)
- MT-TN (mitochondrially encoded tRNA asparagine): mitochondrial complex IV deficiency, nuclear type 1 (OMIM:220110)
- MT-TS1 (mitochondrially encoded tRNA serine 1 (UCN)): mitochondrial complex IV deficiency, nuclear type 1 (OMIM:220110)
- SAR1B (secretion associated Ras related GTPase 1B): Chylomicron retention disease (ORPHA:71, frequent)
- SCO1 (synthesis of cytochrome C oxidase 1): mitochondrial complex IV deficiency, nuclear type 1 (OMIM:220110)
- SCO2 (synthesis of cytochrome C oxidase 2): mitochondrial complex IV deficiency, nuclear type 1 (OMIM:220110)
- SURF1 (SURF1 cytochrome c oxidase assembly factor): mitochondrial complex IV deficiency, nuclear type 1 (OMIM:220110)
- TACO1 (translational activator of cytochrome c oxidase I): mitochondrial complex IV deficiency, nuclear type 1 (OMIM:220110)

Phenotype: Increased hepatocellular lipid droplets
An abnormal increase in the amount of intracellular lipid droplets in hepatocytes.
Identifier: HP:0006565
Parent terms: is a Lipid accumulation in hepatocytes
